Curated Gene Ontology annotations of one organism
Evidence codes: ISS sequence or structural similarity

cytoplasm (cellular component, GO:0005737)
- obg (GTPase Obg): located in, ISS

Organism: Corynebacterium melassecola
